Organism: Drosophila melanogaster
Source: FlyEnrichr library GO Biological Process GeneRIF Predicted zscore
Set type: genes predicted for the term from their co-expression with genes already linked to it

Genes (35):
Akt, aop, cmet, cnk, Dark, Dcr-1, disp, enok, fs(1)h, Ge-1, hyd, InR, Kdm2, kibra, kug, kuz, l(2)gd1, Map205, mei-41, mld, mop, Nipped-A, Nup98-96, Pak3, pds5,
Pi3K92E, Polr2A, RasGAP1, Rok, shn, Sos, Spc105R, Src42A, trr, Vang

Gene list: zonula adherens assembly (GO:0045186)
